Organism: Homo sapiens
Source: Enrichr library GWAS Catalog 2025
Set type: genes mapped to variants associated with a trait
Resource: https://www.ebi.ac.uk/gwas

Genes (235):
NT5DC2, OLFM4, COL16A1, DPP4, PHIP, GATB, FAM43B, CEP57, NOTO, CPNE3, TANC2, TTLL11, RMDN1, UQCC5, ZNF19, CKM, ELOVL3, TET2, FAM120A, SULT1A1, KCNH3, CDH2, ESRRG, HSF5, TBR1,
CADM2, AMIGO1, FBXL17, FOXO3, TTC27, PTPRN2, APBA1, GPR158, RALYL, PSMA5, GBF1, ANAPC4, NR1D2, DCAF5, PHACTR3, CACNA1I, GCC1, IP6K1, SUOX, SYT1, CHST10, PIK3R1, CACNA1E, NEK4, NUDT9,
NKIRAS1, CALU, SBK1, SCG3, RUNX1T1, LARGE1, ATXN7L2, PKD1L3, SLC17A4, WRN, SLC17A1, PTGER3, ERBB4, DMXL2, ATF7IP, IGF2BP1, FBXO41, COL11A1, IST1, PURG, DAG1, USP4, PPP3R1, BANK1, SGCZ,
CENPW, CALN1, RPL15, AKAP6, NPIPB8, ZNF335, TINAGL1, POM121L2, IFT81, PCDH17, ZSWIM6, KCNH5, NICN1, NUPR1, RTL6, H2BC5, RASD2, TEAD1, SNX29, TSGA10, TRMT61A, SORCS3, GRID2, FGF8, ARID2,
SYT7, DLL4, RPS19BP1, NPM3, CDK2AP1, KMT2E, CUX1, NCOA2, SEMA3F, SLC22A23, H2BC15, RD3, NAALAD2, EXOC4, ELOVL7, BTN2A1, TMOD2, MYH15, H2AC6, BTN2A2, PPIP5K2, BCL11A, CD19, PREX1, CSE1L,
DEPDC1B, CYP2D7, NFIX, MAML3, PITPNM2, CCDC134, ARFGEF2, IKZF4, IVD, DDX27, PDE4D, GLCCI1, AVL9, DCC, PDE1C, BTN3A1, ST3GAL3, HACD3, RMC1, PRKD1, SFMBT1, TAB1, TSNARE1, MPHOSPH9, PTPRO,
GRK6, HPS6, PCGF3, AFF3, RBMS1, ATXN2L, KMT2D, TNRC6A, NEGR1, DPYD, LONRF2, CARMIL1, PPA2, SCMH1, SLC4A10, AFG1L, PITX3, CAMKV, CLN3, CCDC14, MEF2C, SHANK3, STMND1, PEF1, IL27,
ATP2A1, WNT3, CACNA2D2, SEH1L, KLF9, MON1A, H1-4, RBFOX1, ARMH3, GPX1, SLC39A8, MYBPHL, LRRC14, ALMS1, ZNF322, FNIP2, JMJD1C, FOXO6, FOXN3, HFE, GGNBP2, MAN2A1, BTN1A1, DENND4A, STAU1,
RBM6, BMPR2, LDB1, MAST1, SGF29, CYSTM1, NDUFAF2, BARHL2, REEP3, FAM193A, NSF, TRAIP, FOXP1, PDE1A, EXD2, PBRM1, BSN, ELAVL2, LRRN2, RBL2, PPM1E, HBEGF, MACROD2, LINGO1, PPP2R2D,
ABT1, PHF2, ATAD2B, STAB1, ZMIZ2, GNL3, CDC14B, PTPRF, NCKIPSD, GPD2

Gene list: INTELLIGENCE (MTAG)
